Organism: Homo sapiens
Source: DisGeNET, all sources
Class: Disease or Syndrome

Score below 0.1, mostly text-mined (7):
- CD69 (CD69 molecule)
- IL2RA (interleukin 2 receptor subunit alpha)
- IL10 (interleukin 10)
- ISG20 (interferon stimulated exonuclease gene 20)
- MBL2 (mannose binding lectin 2)
- SLC9A6 (solute carrier family 9 member A6)
- CD274 (CD274 molecule)

Disease: Furunculosis
UMLS: C0016867
